# Hypophysitis

Organism: Homo sapiens
Source: DisGeNET, all sources
Class: Disease or Syndrome

Score below 0.1, mostly text-mined (19):
CTLA4, CD274, GPT, PDCD1, POMC, NKX2-1, SMUG1, BRAF, CD74, DIAPH2, FMR1, GH1, HLA-DOA, POU1F1, PRL, SLC20A1, TTF1, ITM2B, POF1B

UMLS: C0342409
